Organism: Mus musculus (genes given as human orthologs)
Source: Harmonizome dataset MPO Gene-Phenotype Associations
Set type: phenotype
Association: gene-phenotype associations from phenotyping studies of knockout mice
Measurement: association by various assays depending on phenotype

Genes (10):
CCN3, CXADR, FOXP1, HAND2, HHEX, KLF3, NF1, PEPD, PTPN11, ZFPM2

Set: increased atrioventricular cushion size
larger than normal mounds of embryonic connective tissue that bulge into the fetal atrioventricular canal (Mammalian Phenotype Ontology, MP_0003808)
Link: http://www.informatics.jax.org/searches/Phat.cgi?id=MP:0003808
